Kinase: GRK5 (G protein-coupled receptor kinase 5)
Organism: Homo sapiens
Source: KEA3, mentha library
Content: binding partners from mentha

Interacting proteins (171):
ABCF1, ABI3BP, ACIN1, AFF4, AGTR1, AKT2, ALYREF, ANKFY1, AP2A1, AP2A2, AP3B1, AP3D1, AP3M1, AP3M2, ARF1, ARF4, ARRB1, AVPR1A, AVPR2, BAZ1A, BCLAF1, BCR, BMS1, C1QBP, CABP1,
CALR, CAND2, CAV1, CDC37, CFL1, CKAP5, CLIC1, COPS2, COPS4, COPS7A, CTDP1, CUL4A, CUL4B, CWC22, DAXX, DCAF5, DDB1, DDB2, DDX21, DHX15, DHX30, DHX9, DLST, DOCK4, EEF1A1,
EEF2, EFTUD2, EIF2S3, EIF3A, EIF4A3, FAM120A, FMNL2, FRYL, FTSJ3, GEMIN4, GINS4, GLG1, GOT1L1, GRK5, GRK6, GRWD1, GYS1, HADHB, HDAC6, HNRNPU, HSP90AA1, HSP90AB1, HSPA4, ILF3, JUP,
KANK1, KANK2, KCMF1, KCTD5, KPNB1, LARP1, LRPPRC, LYAR, LYZ, MADD, MAEA, MAP4, MAP4K4, MAT2A, MMS19, MOV10, MRPS27, MRTO4, MTREX, MYBBP1A, MYCN, MYH10, MYH9, MYO1C, MYO9B,
NAF1, NAT10, NCBP1, NFIB, NOLC1, NR2F1, NUCLEOLIN, NXF1, OLA1, OTUD4, PIP, PIP4K2A, PNN, PNPLA6, PPFIBP1, PPIG, PPP2R2A, PPP6R3, PRKDC, PSMC1, PSMC2, PSMC6, PSMD11, PSMD2, RAB11FIP5,
RANBP9, RBMS1, RBX1, RCVRN, RHO, RPL3, RPL4, RUVBL1, SAP18, SIN3A, SKP1, SMARCA1, SNCA, SNCB, SNCG, SPATA31A7, SPIN1, SPIN3, SPTAN1, SPTBN1, SRPK1, SRRM1, SRRM2, SRSF1, STK38,
TAB1, TACR1, TBL2, TBXA2R, TCOF1, TIPE1, TOR4A, TUFM, U2SURP, UBE2O, UBTF, USP15, USP47, USP9X, WDR12, WDR82, XRCC5, YWHAB, YWHAG, YWHAQ, YWHAZ
